Compound: GW830900A
Species: Homo sapiens
Database: Probes & Drugs

Targets (16):
- AAK1 (AP2 associated kinase 1): inhibitor; biochemical pActivity 6.09
- ADCK1 (aarF domain containing kinase 1): inhibitor; biochemical pActivity 7.05
- AURKA (aurora kinase A): inhibitor; biochemical pActivity 6.05
- AURKB (aurora kinase B): inhibitor; biochemical pActivity 6.41
- AURKC (aurora kinase C): inhibitor
- BMP2K (BMP2 inducible kinase): inhibitor; biochemical pActivity 5.91
- FLT3 (fms related receptor tyrosine kinase 3): inhibitor; biochemical pActivity 7.4
- FLT4 (fms related receptor tyrosine kinase 4): inhibitor; biochemical pActivity 5.91
- GAK (cyclin G associated kinase): inhibitor; biochemical pActivity 5.84
- JAK2 (Janus kinase 2): inhibitor; biochemical pActivity 5.98
- KDR (kinase insert domain receptor): biochemical pActivity 5.51
- NUAK1 (NUAK family kinase 1): inhibitor; biochemical pActivity 5.76
- PDGFRB (platelet derived growth factor receptor beta): inhibitor; biochemical pActivity 5.87
- PIP4K2C (phosphatidylinositol-5-phosphate 4-kinase type 2 gamma): inhibitor; biochemical pActivity 5.73
- TGFBR2 (transforming growth factor beta receptor 2): inhibitor; biochemical pActivity 5.81
- TTK (TTK protein kinase): inhibitor; biochemical pActivity 5.67
